Organism: Mus musculus
Source: miEAA, miRTarBase mature

microRNAs (3):
mmu-miR-669k-3p, mmu-miR-669h-3p, mmu-miR-1a-3p

microRNA set: Hspa1b
